Phenotype: lethal - all die before end of pupal stage (part 2 of 2)
Species: Drosophila melanogaster
Database: FlyBase phenotype annotations (phenotypic class, or the anatomical structure affected)
Description: A phenotype of a population that is the death of all animals in that population at some stage or stages before the end of the pupal stage.
Identifier: FBcv:0002027
Parent terms: is a lethal - all die before end of P-stage
Child terms with annotated genes: lethal - all die before end of prepupal stage (2229); lethal - all die during pupal stage (26)
Aspect: phenotypic class
Further genes annotated only to more specific terms: 2018

Genes whose perturbation gives this phenotype, continued:
- l(3)S024135: l(3)S024135<S024135> (recessive) PMID:9409831
- l(3)S026203b: l(3)S026203b<S026203b> (recessive) PMID:9409831
- l(3)S028113: l(3)S028113<S028113> (recessive) PMID:9409831
- l(3)S029910: l(3)S029910<S029910> (recessive); l(3)S029910<S102910> (recessive) PMID:9409831; l(3)S029910<S029910> (recessive) PMID:9409831
- l(3)S034305: l(3)S034305<S034305> (recessive) PMID:9409831
- l(3)S041316a: l(3)S041316a<S041316a> (recessive) PMID:9409831
- l(3)S041608: l(3)S041608<S041608> (recessive) PMID:9409831
- l(3)S042806b: l(3)S042806b<S042806b> (recessive) PMID:9409831
- l(3)S044402: l(3)S044402<S044402> (recessive) PMID:9409831
- l(3)S047418: l(3)S047418<S047418> (recessive) PMID:9409831
- l(3)S048301a (lethal (3) S048301a): l(3)S048301a<S048301a> (recessive) PMID:9409831
- l(3)S050620: l(3)S050620<S050620> (recessive) PMID:9409831
- l(3)S057706b: l(3)S057706b<S057706b> (recessive) PMID:9409831
- l(3)S059403: l(3)S059403<S059403> (recessive) PMID:9409831
- l(3)S061308: l(3)S061308<S061308> (recessive) PMID:9409831
- l(3)S062118b: l(3)S062118b<S062118b> (recessive) PMID:9409831
- l(3)S071615: l(3)S071615<S071615> (recessive) PMID:9409831
- l(3)S073002a: l(3)S073002a<S132304a> (recessive) PMID:9409831
- l(3)S073615: l(3)S073615<S073615> (recessive) PMID:9409831
- l(3)S079311b: l(3)S079311b<S079311b> (recessive) PMID:9409831
- l(3)S080707a: l(3)S080707a<S080707a> (recessive) PMID:9409831
- l(3)S081003: l(3)S081003<S147310> (recessive) PMID:9409831; l(3)S081003<S077008> (recessive) PMID:9409831
- l(3)S082901: l(3)S082901<S082901> (recessive) PMID:9409831
- l(3)S082908a: l(3)S082908a<S082908a> (recessive) PMID:9409831
- l(3)S084014b: l(3)S084014b<S084014b> (recessive) PMID:9409831
- l(3)S084015b: l(3)S084015b<S084015b> (recessive) PMID:9409831
- l(3)S085301: l(3)S085301<S085301> (recessive) PMID:9409831
- l(3)S087217b: l(3)S087217b<S087217b> (recessive) PMID:9409831
- l(3)S089004: l(3)S089004<S089004> (recessive) PMID:9409831
- l(3)S091801b: l(3)S091801b<S091801b> (recessive) PMID:9409831
- l(3)S092006b: l(3)S092006b<S092006b> (recessive) PMID:9409831
- l(3)S095108b: l(3)S095108b<S095108b> (recessive) PMID:9409831
- l(3)S095414: l(3)S095414<S095414> (recessive) PMID:9409831
- l(3)S096003b: l(3)S096003b<S096003b> (recessive) PMID:9409831
- l(3)S096703: l(3)S096703<S096703> (recessive) PMID:9409831
- l(3)S097907a: l(3)S097907a<S067712a> (recessive) PMID:9409831; l(3)S097907a<S074107b> (recessive) PMID:9409831
- l(3)S098202b: l(3)S098202b<S098202b> (recessive) PMID:9409831
- l(3)S098916: l(3)S098916<S098916> (recessive) PMID:9409831
- l(3)S101710: l(3)S101710<S101710> (recessive) PMID:9409831
- l(3)S101801b: l(3)S101801b<S101801b> (recessive) PMID:9409831
- l(3)S102409: l(3)S102409<S102409> (recessive) PMID:9409831
- l(3)S103414: l(3)S103414<S103414> (recessive) PMID:9409831
- l(3)S115415: l(3)S115415<S036809> (recessive)
- l(3)S116415: l(3)S116415<S116415> (recessive) PMID:9409831
- l(3)S122407b: l(3)S122407b<S122407b> (recessive) PMID:9409831
- l(3)S132214: l(3)S132214<S132214> (recessive) PMID:9409831
- l(3)S132312: l(3)S132312<S132312> (recessive) PMID:9409831
- l(3)S133501b: l(3)S133501b<S133501b> (recessive) PMID:9409831
- l(3)S133610: l(3)S133610<S133610> (recessive) PMID:9409831
- l(3)S136708: l(3)S136708<S136708> (recessive)
- l(3)S138815: l(3)S138815<S138815> (recessive) PMID:9409831
- l(3)S142909: l(3)S142909<S142909> (recessive) PMID:9409831
- l(3)S146604b: l(3)S146604b<S146604b> (recessive) PMID:9409831
- l(3)S146901: l(3)S146901<S146901> (recessive) PMID:9409831
- l(3)S147402: l(3)S147402<S147402> (recessive) PMID:9409831
- l(3)S147406a: l(3)S147406a<S147406a> (recessive) PMID:9409831
- l(3)S147410: l(3)S147410<S147410> (recessive) PMID:9409831
- l(3)S147804: l(3)S147804<S147804> (recessive) PMID:9409831
- l(4)102ABf: l(4)102ABf<1> (recessive) PMID:4208793; l(4)102ABf<1> (recessive); l(4)102ABf<2> (recessive) PMID:4208793; 5 more
- l(4)102CDe: l(4)102CDe<6> (recessive) PMID:4208793; l(4)102CDe<5> (recessive) PMID:4208793; l(4)102CDe<3> (recessive); 11 more
- l(4)102CDj: l(4)102CDj<1> (recessive); l(4)102CDj<1> (recessive) PMID:4208793; l(4)102CDj<3> (recessive) PMID:4208793; 3 more
- l(4)102CDk: l(4)102CDk<4> (recessive) PMID:4208793; l(4)102CDk<4> (recessive); l(4)102CDk<5> (recessive) PMID:4208793; 7 more
- l(4)102CDl: l(4)102CDl<1> (recessive); l(4)102CDl<1> (recessive) PMID:4208793
- l(4)102CDp: l(4)102CDp<1> (recessive); l(4)102CDp<1> (recessive) PMID:4208793
- l(4)102CDq: l(4)102CDq<1> (recessive) PMID:4208793; l(4)102CDq<1> (recessive)
- l(4)102CDu: l(4)102CDu<2> (recessive) PMID:4208793; l(4)102CDu<1> (recessive) PMID:5569209; l(4)102CDu<2> (recessive); 8 more
- l(4)102EFa (lethal (4) 102EFa): l(4)102EFa<3> (recessive); l(4)102EFa<3> (recessive) PMID:4208793; l(4)102EFa<2> (recessive); 5 more
- l(4)102EFf: l(4)102EFf<4> (recessive) PMID:4208793; l(4)102EFf<4> (recessive); l(4)102EFf<8> (recessive) PMID:4208793; 13 more
- lgr: lgr<fg> (recessive) PMID:11342381
- lig: lig<PP2> (recessive) PMID:12524348; lig<PP5> (recessive) PMID:12524348; lig<PP3> (recessive) PMID:12524348; 2 more
- Lim1: Lim1<E9> PMID:10534618; Lim1<E4> PMID:10534618
- Lis-1: Lis-1<k13209> PMID:10559989
- Lkb1: Lkb1<4A4-2> PMID:16273080; Lkb1<X5> PMID:16273080
- lkd: lkd<fg> (recessive) PMID:11342381
- lncRNA:iab8: lncRNA:iab8<KO> PMID:27516619
- lnr: lnr<fg> (recessive) PMID:11342381
- lqf: lqf<S011027> (recessive) PMID:9409831
- Lrpprc2: Lrpprc2<C> PMID:26176594; Lrpprc2<A> PMID:26176594; Lrpprc2<E> PMID:26176594; 2 more
- Lsm10: Lsm10<G40E> (recessive) PMID:19620235
- Lsm11: Lsm11<c02047> (recessive) PMID:19620235
- lt: lt<13> (recessive) PMID:823073; lt<12> (recessive) PMID:823073
- ltr: ltr<fg> (recessive) PMID:11342381
- lzb: lzb<fg> (recessive) PMID:11342381
- Mad: Mad<12> (recessive) PMID:7768443; Mad<apg> (recessive, heat sensitive); Mad<7> (recessive) PMID:7768443; 2 more
- mahj (mahjong): mahj<1> PMID:20644714
- mbo: mbo<S146507b> (recessive); mbo<S146507b> (recessive) PMID:9409831; mbo<05043> (recessive) PMID:10921908
- Mbs (Myosin binding subunit): Mbs<S005331> (recessive) PMID:9409831
- Med: Med<3> (recessive) PMID:7705627; Med<4> (recessive) PMID:7705627; Med<2> (recessive) PMID:7705627
- MED24: MED24<1> PMID:20063412
- mesB: mesB<S030302b> (recessive) PMID:9409831
- MESK2: MESK2<k05623> (recessive) PMID:9491068
- MetRS-m: MetRS-m<FB> PMID:22448145
- mib1: mib1<EY09780> PMID:16093323; mib1<EY09780> PMID:15930117; mib1<EY09780> (recessive) PMID:15760269
- mir-ban: mir-ban<12> PMID:19343200
- Mitofilin: Mitofilin<LL02849> PMID:29456190
- Mmp1: Mmp1<Q112stop> PMID:21669931; Mmp1<Q273stop> PMID:16210248; Mmp1<W439stop> PMID:19196956; 1 more
- Mmp2: Mmp2<W307stop> PMID:16210248; Mmp2<A218V> PMID:12530966
- mod(mdg4): mod(mdg4)<neo129> (recessive) PMID:9491892; mod(mdg4)<neo129> (recessive, heat sensitive) PMID:10790390
- Moe: Moe<G0323> (recessive) PMID:15371338
- mre11: mre11<Δ35K1> (recessive) PMID:15296751; mre11<unspecified> PMID:16203987
- msk: msk<1> (recessive) PMID:12242240
- msn: msn<03349> PMID:12467587
- msps: msps<P> PMID:15775959
- mTor: mTor<W1251R> (recessive) PMID:16219781; mTor<A948V> (recessive) PMID:16219781; mTor<E161K> (recessive) PMID:16219781; 1 more
- mts: mts<299> (recessive) PMID:19502489
- mxc: mxc<1> (recessive) PMID:12454071; mxc<1> (recessive) PMID:28306023; mxc<SO> (recessive) PMID:28306023
- Myc (Myc): Myc<PL35> PMID:20885789; Myc<PG45> (recessive) PMID:16260605
- mys: mys<ts93> (heat sensitive) PMID:6811687
- N: N<Ax-59d> (recessive) PMID:8565848; N<Ax-59d> (recessive) PMID:9286678; N<Mcd3> (recessive) PMID:11719214; 15 more
- nbs: nbs<M7> (recessive) PMID:18772376; nbs<1> (recessive) PMID:16203987
- Nct: Nct<ST2> PMID:16145661; Nct<ST1> PMID:16145661; Nct<ST3> PMID:16145661; 1 more
- neur (neuralized): neur<11> (somatic clone) PMID:11344304
- Nop60B: Nop60B<k06308> (recessive) PMID:9829824
- not: not<S008913> (recessive) PMID:11182084; not<1> (recessive) PMID:7857635; not<02069> (recessive) PMID:11182084; 2 more
- Notum: Notum<I6> (recessive) PMID:12000788
- Npc1b: Npc1b<R9-28> (recessive) PMID:2499512
- Orc2: Orc2<unspecified> (recessive)
- Orc3: Orc3<lE49> (recessive) PMID:10402192; Orc3<vr6.35> (recessive) PMID:10402192; Orc3<6> (recessive) PMID:10402192; 2 more
- osa: osa<308> (somatic clone) PMID:19306864
- Ost: Ost<2L-32> (recessive) PMID:9136017; Ost<unspecified> (recessive) PMID:9136017
- out: out<5> (recessive) PMID:12242239; out<4> (recessive) PMID:12242239
- p53: p53<UAS.DΔNp53> PMID:22898807
- pad: pad<3> PMID:16216235; pad<2> PMID:16216235; pad<4> PMID:16216235
- Pax: Pax<Δ1> PMID:20708593
- pbl: pbl<S054203a> (recessive) PMID:9409831; pbl<S054203a> (recessive) PMID:9409832; pbl<S029309> (recessive) PMID:9409831
- PCNA: PCNA<D-1368> (recessive, cold sensitive) PMID:10747065
- Pearl: Pearl<1>
- Pfas: Pfas<3-20> PMID:21441212; Pfas<1-6> PMID:21441212
- Pgk: Pgk<T63> (recessive) PMID:8001779
- PhKgamma: PhKγ<e32> (recessive) PMID:7808409; PhKγ<e57> (recessive) PMID:7808409
- pho: pho<1> (recessive) PMID:11092813; pho<1> (recessive) PMID:4208793; pho<b> (recessive); 6 more
- pins (partner of inscuteable): pins<179> (recessive) PMID:10875939; pins<193> (recessive) PMID:10875939; pins<83> (recessive) PMID:10875939
- pix: pix<L24> (recessive) PMID:16291791
- Pka-C1: Pka-C1<BG02142> PMID:24931409
- pky: pky<loc> (recessive) PMID:11342381
- plph: plph<7B> (recessive) PMID:1551578
- pnt: pnt<S099812> (recessive) PMID:9409832; pnt<S099812> (recessive) PMID:9409831; pnt<1208> (recessive) PMID:8244007
- pnut (peanut): pnut<XP> (recessive) PMID:8181057
- PolE1: PolE1<pl10R> (recessive) PMID:17114940
- PolG2 (DNA polymerase gamma subunit 2): PolG2<2> PMID:11917141; PolG2<1> PMID:11917141
- polo: polo<Q1> (recessive) PMID:10581285; polo<C3> (recessive) PMID:10581285; polo<DD2> (recessive) PMID:8913753; 2 more
- prc: prc<3-21> PMID:29685999; prc<3-548> PMID:29685999
- Prim2: Prim2<T2> (recessive) PMID:10581285
- Prosbeta2: Prosβ2<1> (dominant, heat sensitive) PMID:4349421
- Prosbeta6: Prosβ6<1> (dominant, heat sensitive) PMID:4349421; Prosβ6<1> (dominant, heat sensitive) PMID:9872961
- Psn: Psn<B3> (recessive) PMID:10206647; Psn<46> (recessive) PMID:10493744; Psn<K2> (recessive) PMID:10206647; 5 more
- Ptp69D: Ptp69D<10A1> (heat sensitive)
- puc: puc<E69-F> (recessive) PMID:15766749
- Pvf1: Pvf1<EP1624> PMID:12446570
- pygo: pygo<EP1076> PMID:12015286
- pzg: pzg<7.1> (recessive) PMID:15292401
- qm: qm<15.1> (recessive) PMID:9611212
- qsm: qsm<05510> (recessive) PMID:21530261; qsm<1-17> (recessive) PMID:21530261
- Rab7: Rab7<Gal4-KO> (recessive) PMID:24327558
- Rab8: Rab8<1> PMID:22213802
- rad50: rad50<EP1>; rad50<Δ5.1> (recessive) PMID:15296753
- Raf: Raf<PB26> (recessive) PMID:8375330; Raf<1> PMID:8013459; Raf<1> PMID:8381718; 2 more
- Rap1: Rap1<revG8> (recessive) PMID:2511069
- ras: ras<G0436>; ras<l1> (heat sensitive) PMID:5274440
- Ras85D: Ras85D<V12.UAS> PMID:16938866
- rasp: rasp<4> (recessive) PMID:1916243; rasp<MS6> (recessive) PMID:11748147; rasp<T392> (recessive) PMID:11509241; 11 more
- Rbf: Rbf<Δ14> PMID:16082225
- RecQ4: RecQ4<14> (recessive) PMID:19572017
- RfC4: RfC4<B12> (recessive) PMID:7789770; RfC4<B6> (recessive) PMID:7789770; RfC4<A18> (recessive) PMID:7789770; 1 more
- rl (rolled): rl<6> (recessive)
- rngo: rngo<GE3956> (recessive) PMID:21444692
- rnh1: rnh1<78.41>; rnh1<78>
- Rpn6: Rpn6<20F> (recessive) PMID:12426099
- S(CycE[JP])3.2: S(CycE<JP>)3.2<59S26> (recessive) PMID:15454540; S(CycE<JP>)3.2<E6S25> (recessive) PMID:15454540; S(CycE<JP>)3.2<65S1> (recessive) PMID:15454540; 3 more
- S(CycE[JP])E9S1: S(CycE<JP>)E9S1<E9S1> (recessive) PMID:15454540
- sbb: sbb<k00702> (recessive) PMID:15344921; sbb<k00702> (recessive) PMID:10880478; sbb<03432> (recessive) PMID:10880478; 11 more
- Sbds: Sbds<f01686> PMID:34413298
- Sc2: Tecr<1> (recessive) PMID:1916243
- scaf: scaf<PBss> (recessive) PMID:15342518
- Scm: Scm<M36> (recessive) PMID:9755199; Scm<ET50> (recessive) PMID:9755199; Scm<Suz302> (recessive) PMID:9755199; 1 more
- scu: scu<174> (recessive) PMID:2116353
- sd: sd<G0300>; sd<G0309>; sd<11> (recessive) PMID:1706292; 11 more
- sd-3: sd-3<32> (recessive) PMID:14504225; sd-3<23> (recessive) PMID:14504225; sd-3<26> (recessive) PMID:14504225
- Sec8: Sec8<KG02723> PMID:16351720
- Ser: Ser<Rx119> (recessive) PMID:8162853
- Set8: Set8<20> (recessive) PMID:35404465; Set8<EY04668> (recessive) PMID:15681608
- SF2: SF2<4> PMID:16216235; SF2<3> PMID:16216235
- sgg: sgg<G0183>; sgg<G0335>
- shtd: shtd<3.γ> PMID:17689521
- sit: sit<2C> (recessive) PMID:27326933; sit<1D> (recessive) PMID:27326933
- SkpA: SkpA<G49> (heat sensitive) PMID:12401167
- sky: sky<2> (recessive) PMID:21458671
- Slbp: Slbp<15> PMID:16495235
- Slik: Slik<1> (recessive) PMID:15371338
- Slmap: Slmap<4> PMID:29262338
- slmb: slmb<crd> (recessive) PMID:10996795; slmb<00295> PMID:16880123; slmb<1> PMID:9461217; 1 more
- SmD3: SmD3<k13107> PMID:8224829; SmD3<k09037> PMID:8224829
- Smn: Smn<F70S.Tag:FLAG> PMID:34181727; Smn<Δ> PMID:33154379; Smn<V72G.Tag:FLAG> PMID:34181727
- snama: snama<1> (recessive) PMID:16547096
- sno: sno<1> (heat sensitive)
- Snoo: Snoo<SH1402> (recessive) PMID:16951053
- snRNA:U12: snRNA:U12<Δ> PMID:33154379
- snRNA:U6atac: snRNA:U6atac<Δ> PMID:33154379
- Sos: Sos<e4G> (recessive) PMID:1934068; Sos<e2H> (recessive) PMID:1934068
- Sox14: Sox14<Δ15> PMID:19881505; Sox14<Δ13> PMID:19881505
- spas: spas<5.75> PMID:15562320
- spin: spin<EP822> (recessive) PMID:12408844; spin<k09905> (recessive) PMID:12408844; spin<Δ2b> (recessive) PMID:12408844; 2 more
- Spn27A: Spn27A<ex32> (partially) PMID:12456640
- Spn28Dc (Serpin 28Dc): Spn28Dc<Δ2> PMID:22227521; Spn28Dc<Δ2> (recessive) PMID:18801354; Spn28Dc<Δ1> (recessive) PMID:18801354
- sqh: sqh<1> PMID:1905980
- Stat92E: Stat92E<85C9> (somatic clone) PMID:17079268
- stg: stg<S041621> (recessive) PMID:9409832
- sty: sty<Δ64> (recessive) PMID:9458049; sty<Δ55> (recessive) PMID:9458049; sty<226> (recessive) PMID:7789267; 5 more
- su(f) (suppressor of forked): su(f)<4> (heat sensitive) PMID:8846900; su(f)<4> (recessive) PMID:2499511; su(f)<4> (recessive) PMID:2499512
- Su(H): Su(H)<2> (recessive) PMID:1617730; Su(H)<k07904> (recessive) PMID:9491068; Su(H)<IB115> (recessive) PMID:19863271; 8 more
- sub: sub<Dub> (recessive, heat sensitive) PMID:8005447
- Synd: Synd<19R> PMID:19059483; Synd<1d> PMID:19059483
- tak: tak<82-8> (recessive) PMID:9136017
- TBPH: TBPH<G2> PMID:22870402
- tefu: tefu<atm-4> (recessive) PMID:15296750; tefu<atm-5> (recessive) PMID:15296750; tefu<atm-7> (recessive) PMID:15296750; 10 more
- Tig: Tig<x> (recessive) PMID:9521906
- Timp: Timp<UAS.cPa> PMID:21669931
- tn: tn<MJO-313> PMID:23729735; tn<MJO-429> PMID:23729735; tn<MJO-348> PMID:23729735
- Tom: Tom<105> (recessive) PMID:10662650; Tom<8> (recessive) PMID:10662650
- Tom70: Tom70<miniGAL4Δ> PMID:32356556
- Tps1: Tps1<MI03087> PMID:25451929
- Traf4: Traf4<L2> PMID:17139248
- Trf2: Trf2<G0039> PMID:17948312
- trol: trol<G0211>; trol<G0023>; trol<G0181>
- Trpm: Trpm<2> (recessive) PMID:20463899; Trpm<1> (recessive) PMID:20463899
- Trpml: Trpml<1> PMID:24375408; Trpml<2> (recessive) PMID:19041749; Trpml<1> (recessive) PMID:19041749
- trx: trx<Z16> (recessive) PMID:10224264
- tsr: tsr<1> PMID:11175754
- ttk: ttk<69.hs> (heat sensitive) PMID:7748559
- ttv: ttv<00681b> PMID:19571145
- tu-mwh: tu-mwh<1>
- tws: tws<60> PMID:8383623; tws<47> PMID:8383623; tws<60> PMID:19502489; 6 more
- tx-like: tx-like<As1> (recessive)
- Uba1: Uba1<B1> PMID:19366732
- uncl: uncl<4>; uncl<5>; uncl<1>
- unk (unkempt): unk<ex24> PMID:25210733; unk<e01984> PMID:25210733; unk<Df> PMID:25210733; 2 more
- upd1: upd1<GMR.PB> PMID:14668372
- Usp5: Usp5<UAS.cKa> (heat sensitive) PMID:25806519
- Usp8: Usp8<KO> (somatic clone) PMID:22253573
- ver: ver<S147910> (recessive) PMID:9409831
- vg: vg<RpL32.PZ> (somatic clone) PMID:17634191
- VhaPPA1-1: VhaPPA1-1<EP3504> PMID:15855386
- vib (vibrator): vib<S110416> PMID:16684816
- vn: vn<γ5> (recessive) PMID:8806825; vn<γ7> (recessive) PMID:8806825
- vtd: vtd<80Fh-35> (recessive) PMID:11254125; vtd<80Fh-36> (recessive) PMID:11254125
- wap: wap<1> (recessive); wap<3> (recessive); wap<2> (recessive, heat sensitive)
- wapl: wapl<AG> (recessive) PMID:23034634; wapl<1> (recessive) PMID:3928431
- wdb: wdb<12-1> (recessive) PMID:18663356
- Wedge: Wedge<1> (recessive) PMID:8078468
- wek: wek<EX14> PMID:16782008
- wg: wg<l-12> (heat sensitive) PMID:8608866; wg<P> (recessive) PMID:8262072; wg<P> (recessive) PMID:9187086; 11 more
- woc: woc<964> (recessive) PMID:16364909
- wts: wts<P8> (recessive) PMID:9988268; wts<x1> (somatic clone) PMID:12941273; wts<x1> (somatic clone) PMID:19289086; 7 more
- Ype: Ype<Δ1> (female, recessive) PMID:35266526
- Zn72D: Zn72D<43S2> (recessive) PMID:15454540
- Zw10: Zw10<17> (recessive) PMID:8794856; Zw10<16> (recessive) PMID:8794856; Zw10<4> (recessive) PMID:8794856
